Organism: Homo sapiens
Source: Alliance of Genome Resources disease annotations
Evidence codes: IAGP association of genotype and phenotype; IDA direct assay; IEA electronic annotation; IEP expression pattern

Associated genes (41):
- ABCB1 (ATP binding cassette subfamily B member 1): implicated, IAGP PMID:17534875; IAGP PMID:22271208; IAGP PMID:25007187
- ABCC2 (ATP binding cassette subfamily C member 2): implicated, IAGP PMID:18294295
- ACE (angiotensin I converting enzyme): implicated, IAGP PMID:24819208; IAGP PMID:15806540
- AP3B1 (adaptor related protein complex 3 subunit beta 1): implicated, IAGP PMID:12125811
- C5 (complement C5): implicated, IDA PMID:10516626 | implicated via orthology, IEA based on C5 (Rno)
- C5AR1 (complement C5a receptor 1): implicated via orthology, IEA based on C5ar1 (Rno)
- CCL2 (C-C motif chemokine ligand 2): marker, IEP PMID:23369970
- CSF2 (colony stimulating factor 2): implicated, IDA PMID:10832225
- CSF3 (colony stimulating factor 3): implicated, IDA PMID:10654961; IDA PMID:17660602; IDA PMID:2461131
- CSF3R (colony stimulating factor 3 receptor): implicated via orthology, IEA based on csf3r (Dre)
- CYP2C8 (cytochrome P450 family 2 subfamily C member 8): implicated, IAGP PMID:21702053
- CYP3A5 (cytochrome P450 family 3 subfamily A member 5): implicated, IAGP PMID:19332043; IAGP PMID:21702053
- DPYD (dihydropyrimidine dehydrogenase): implicated, IAGP PMID:11156223; IAGP PMID:12209976; IAGP PMID:19473056; 1 more
- ERCC1 (ERCC excision repair 1, endonuclease non-catalytic subunit): implicated, IAGP PMID:23543295
- ERCC2 (ERCC excision repair 2, TFIIH core complex helicase subunit): implicated, IAGP PMID:21047201
- ERCC6 (ERCC excision repair 6, chromatin remodeling factor): implicated, IAGP PMID:28924235
- FCGR2A (Fc gamma receptor IIa): implicated, IAGP PMID:11295474
- FCGR3A (Fc gamma receptor IIIa): implicated, IAGP PMID:19933905; IAGP PMID:20730791; IAGP PMID:21883784; 1 more
- GFI1 (growth factor independent 1 transcriptional repressor): implicated, IAGP
- GSTP1 (glutathione S-transferase pi 1): implicated, IAGP PMID:23812950; IAGP PMID:25008867
- GSTT1 (glutathione S-transferase theta 1): implicated, IAGP PMID:19555437; IAGP PMID:23812950
- HLA-DQB1 (major histocompatibility complex, class II, DQ beta 1): implicated, IAGP PMID:27400856
- IL1A (interleukin 1 alpha): marker, IEP PMID:7666093
- ITGAM (integrin subunit alpha M): implicated via orthology, IEA based on Itgam (Rno)
- ITPA (inosine triphosphatase): implicated, IAGP PMID:18685564
- MBL2 (mannose binding lectin 2): implicated, IAGP PMID:24453114; IAGP PMID:20930093; IAGP PMID:24819208
- MDM2 (MDM2 proto-oncogene): implicated, IAGP PMID:21706156; IAGP PMID:24732641
- MKI67 (marker of proliferation Ki-67): marker, IEP PMID:22092365
- NUDT15 (nudix hydrolase 15): implicated via orthology, IEA based on Nudt15 (Mmu)
- POLD1 (DNA polymerase delta 1, catalytic subunit): implicated, IAGP PMID:28924235
- PTAFR (platelet activating factor receptor): implicated via orthology, IEA based on Ptafr (Rno)
- SLCO1B3 (solute carrier organic anion transporter family member 1B3): implicated, IAGP PMID:18294295
- SOD2 (superoxide dismutase 2): implicated, IAGP PMID:20309628
- SRP54 (signal recognition particle 54): implicated via orthology, IEA based on srp54 (Dre)
- STAT2 (signal transducer and activator of transcription 2): implicated, IAGP PMID:19200137
- STAT3 (signal transducer and activator of transcription 3): implicated via orthology, IEA based on Stat3 (Rno)
- TERT (telomerase reverse transcriptase): implicated, IDA PMID:22133767
- TNF (tumor necrosis factor): implicated, IDA PMID:15986200
- TP53 (tumor protein p53): implicated, IAGP PMID:21706156; IAGP PMID:24732641
- UGT1A1 (UDP glucuronosyltransferase family 1 member A1): implicated, IAGP PMID:15007088; IAGP PMID:20177420; IAGP PMID:23783485; 2 more
- WDR1 (WD repeat domain 1): implicated, IAGP

Shown not to apply (3):
- ABCC2 : not implicated, IAGP PMID:23188068
- DPYD : not implicated, IAGP PMID:19473056
- SLCO1B3 : not implicated, IAGP PMID:23188068

Further genes annotated to more specific terms (16):
CLPB COPZ1 CXCR2 CXCR4 DBF4 DBF4B ELANE G6PC3 GATA1 HAX1 JAGN1 SEC61A1 SRP68 USB1 VPS45 WAS

Disease: neutropenia
A decrease in the number of NEUTROPHILS found in the blood.
Identifier: DOID:1227
Synonyms: DECREASED TOTAL NEUTROPHIL COUNT; neutropenias
Parent terms: is a agranulocytosis
Child terms with annotated genes: severe congenital neutropenia (16); poikiloderma with neutropenia (1); 3-methylglutaconic aciduria type 7 (1); X-linked dyserythropoietic anemia (1); cyclic hematopoiesis (1); WHIM Syndrome (1)
